Gene list: abnormality of the abdominal organs
Species: Homo sapiens
Database: Harmonizome dataset GWASdb SNP-Phenotype Associations
Description: An abnormality of the viscera of the abdomen. (Human Phenotype Ontology, HP_0002012)
Link: http://jjwanglab.org/gwasdb/gwasdb2/gwasdb2/go_trait/HP:0002012
Set type: phenotype
Association: gene-phenotype associations by manual GWAS curation
Measurement: genetic association by data aggregation from genome-wide association and other genetic association studies

Genes (1456):
IL23R, NOD2, HLA-DPB1, APOE, HLA-DPA1, GGT1, ACKR1, PNPLA3, HLA-DQB2, CARD9, CCHCR1, IL33R, MST1, ALDH2, HBB, ITPA, CARINH, TNFSF15, ATG16L1, FCGR2A, PLCE1, ADH1B, HPR, UBE2L3, ABO,
PUS10, INAVA, PTPN2, HLA-DQB1, IL18RAP, TSBP1, PSCA, HNF1A, GCKR, ZMIZ1, GPLD1, TCF19, EHMT2, HCP5, IL18R1, EXOC3L4, GPR35, TOMM40, ZGPAT, SLC9A4, SH2B3, ZNF300, HECTD4, STAT3, SAMM50,
STAT4, KIF1B, DENND1B, LOC157273, BTNL2, C2, SMAD3, MICA, LUC7L, CDKAL1, BCO2, JMJD1C, LPA, OR51F1, SLC2A9, GPR65, SLC22A12, NRXN2, LDLR, FUT2, HLA-DQA2, CHEK2, IL10, TTL, IFNL3,
THADA, SNX20, CCND3, PRKAA1, BRAP, NTM, IL18, SMAD7, TEX12, HLA-B, PDE4D, ZNF827, OR51B5, NR5A2, TAP2, ADAMTS13, DEPDC5, LACC1, IL38, RYR2, APEH, TMPRSS6, UGT1A10, PSORS1C1, WWOX,
DDRGK1, IL2RA, TP63, PARVB, NKX2-3, DSCAM, ADH7, GP1BA, PARK7, JAZF1, RORA, SLC39A11, PRKN, BACH2, DCLK1, ERAP2, DDR1, COL18A1, NCAN, ABCG8, SLC9A2, MORC4, SEMA6A, SLC14A2, MIR3135B,
ST6GAL1, SBNO2, RUNX1, OTUD3, MAML2, GRID1, IL27, CHST11, CACNA2D1, THPO, G6PD, ACAD10, SFTA2, ANKRD44, TNFSF8, PLCL1, HEATR3, BSN, LSP1, NOTCH4, SLC52A3, ATP2B4, CELF2, DAP, IL1R1,
DNAH11, HCG18, SLC44A4, SBF2, NAB1, RTEL1, MACROD2, HLA-DRA, FRMD6, LRP1B, IL12RB2, MTHFD1L, TLR1, AGPAT1, DLGAP1, CDC37, CDH13, COL13A1, RET, COL4A1, CLN3, FRMD4A, CCNY, DPP4, PRKCB,
IL36R, ASTN2, RNF5, GPM6A, IL7R, SRD5A2, CLDN2, SEMA5A, GNA12, LINC01549, CSGALNACT2, LY6G5B, KSR1, TNPO3, MICAL3, SP140, DPY30, ZNF831, RASGEF1A, PLXNA4, NRG1, GRIK1, BARX1, IFNGR2, LRFN2,
BAG6, COL19A1, SPAST, GRIN2A, CRTC1, LOC643339, PRRC2A, RORC, NELFE, TUBD1, CRP, ADCY3, IKZF3, RBMS3, HFE, LAMC1, GFRA1, GPANK1, TSPAN14, TCF4, SLC9A9, TNXB, SDK1, SEMA5B, FAM114A1,
NLRC4, PLOD3, PLCB1, SLC30A6, FEN1, GABRG3, CNTN5, LY6G6F, GTF2H4, FLJ31356, SHROOM3, AMT, TLR10, EYS, XBP1, ATXN2L, HDAC7, CNTN4, LIPC, LY6G6C, CHRM2, HS6ST3, ITGA1, SLC22A3, TANC1,
GPR183, RCL1, NELL1, PSMD3, HORMAD2, ESRRG, ADARB2, GALNT13, BCAT1, NDFIP1, MYPN, ADH4, LOC285626, ROBO1, PVT1, OR10J1, FCRL6, ATP8B1, SKIC2, TFCP2L1, PTPRT, CR1, CADM3, HLA-DPB2, ABCG2,
TRAF3IP2-AS1, PTPDC1, MUC1, OPCML, NPAS3, UST, EGFR, AGBL4, BACH1, SCAMP3, SPIB, JARID2, BLTP1, L3MBTL4, HLA-DQA1, RPS6KA2, KAZN, ADH1C, GALNTL6, FDFT1, ALPL, TLR6, GPSM3, POU2AF3, POMGNT2,
CRACR2A, TMEM132D, ACER2, INTS11, ELOVL6, EHBP1L1, CD6, ANKS1B, CEP43, TYK2, ZNF804A, DCC, APBB1IP, CT83, RPL3, CREBRF, ELMO1, GSDMB, BANK1, PCSK7, DGKH, HLA-C, POU2AF2, ATG16L2, CSMD1,
KANK1, CLEC16A, PRKCE, LY6K, FCER1A, MARCHF8, SLC38A8, ANKRD55, NFKB1, TLCD4-RWDD3, PNKD, FARP1, RBFOX3, TMEM163, SH2D4B, CUBN, MCC, PEBP4, TRAFD1, CCDC63, RNASET2, ZHX2, CETP, LCP1, MYO1B,
TNC, ST6GAL2, APP, ST6GALNAC3, ST8SIA1, TMEM258, RAD51B, SMG6, MOG, BAZ2B, YIPF1, SLC22A17, TIMMDC1, WHRN, DDC, MSRA, KIF16B, KIR2DS4, NR1I2, SEL1L3, ERAP1, OR51E2, SPON1, LDLRAD4, MAP3K8,
RIT1, SLC2A2, SLC46A3, ABTB2, MAST2, CRTC3, C6orf15, SLC24A3, PPFIBP1, TAFA5, DIS3L2, KIRREL3, EFCAB11, BNIP1, PRKAG2, DACH1, CNNM1, LOC643542, KCNB1, TEX41, MAGI2, PLEKHA6, APOA1, PPP5C, C12orf43,
RPS6KA4, LAMA5, ARHGAP31, TMEM39A, CIITA, CADM2, APOC1, FAM53B, FGF12, POLR1HASP, TNFRSF13B, ARL15, RBFOX1, ITPR2, THRB, DAB2, RSPO3, POLD3, CA10, WDR70, LPIN2, ABCC8, LOC100506272, MECOM, TM9SF4,
DLG5, TIMM23, CNTNAP2, PCBP3, CIAPIN1, LPXN, C10orf55, ABHD12, KHDRBS2, STON2, PES1, KIF21B, KCNJ3, SYK, SCUBE1, LGR4, HDAC9, DNMT3A, CCDC38, SGCZ, SUGCT, ARHGAP15, IL1R2, EFHD1, ITLN1,
CD276, MERTK, KLRC4, DNMT3B, NTRK2, DIP2B, POU5F1, SIK3, KCNJ4, MEIS1, MTMR10, HNMT, HMGCR, NANP, POLR2C, TSHZ2, STAC, DOCK7, PTGIR, TNFRSF1A, ST3GAL4, ABCB11, ZBTB20, HECW1, PLCG2,
GLIS3, ERC2, HNRNPUL1, HBA1, DENND4A, MLXIPL, MLIP, FADS2, TMEM79, OR13D1, PSORS1C2, TAP1, KIAA1217, ASIC2, KCNQ2, CASC15, CPEB4, CSNK1A1, RHPN2, LRRTM4, NXPH1, LOC648987, SCN3A, NALF1, ZNF329,
MYO10, HIVEP3, MAN2B2, ZSCAN16, SYN3, ATXN10, CAND1, SCN5A, SASH1, ATXN1, SLC22A23, ZNF365, PER3, CEPT1, MIER2, USP13, LOC400927, LINC01621, LINC01587, SORCS1, PRG2, CCDC28A, SHISA6, RCSD1, FFAR4,
LOC729950, RHOBTB1, ANKRD40CL, ASZ1, HSP90AA6P, AJAP1, IPMK, ELF1, THSD7A, MTMR3, CRYL1, CHD9, TEX9, ZNF212, PDGFC, SLC45A1, LOC100132891, SCAPER, LINC00511, ZNF282, CCR6, POLR2B, SYVN1, CGNL1, C4orf50,
TRIOBP, USP48, DRC1, CNGB1, FLRT3, CER1, DIAPH3, ARHGAP42, TCTN2, WHR1, ROR2, SH2D3C, SLC7A8, FAN1, BANF2, PIEZO2, PFKFB3, TTPAL, ADAMTSL4, EFNA1, KLRC1, NUSAP1, MCF2L, DZANK1, ESR1,
IGF1R, NCLN, PALLD, RAB31, RNF7, CD48, EPHA5, MAP3K7, ARID5B, TJP2, LAMC2, C7orf33, TIAM1, MYO5C, TMEM132B, FLJ45831, HOPX, INPP4B, PRKDC, THTPA, MIR31HG, GALNT14, PIK3R5, ANK2, LINC00536,
LOC100506207, NALCN, ZSCAN23, LRRC2, KCNJ6, ENPEP, ELAVL2, CFTR, MKLN1, KCNQ1, FUT8, PRKCA, TPRG1, TLCD4, NCAM1, MYOM3, COL4A3, SLC15A2, IQGAP1, HELQ, SFMBT1, DUSP16, CDH1, MLN, FHIT,
GNA14, NOC3L, PRDM16, NRG3, DEPTOR, HLA-F-AS1, CTIF, AK8, CDH4, STK26, WWTR1, EPHB2, WDR72, NKD1, PLCL2, SLAIN2, NAA25, RGS14, PPARG, CDK6, SLC26A9, TECRL, MED1, ERC1, HSD17B8,
MLPH, TASOR, ZFP90, SKAP2, MYNN, IL17F, XPO7, TERT, RPS11, CAVIN1, CYLD, MICB, DAG1, PRICKLE1, LRP2, COL17A1, TYMP, IL17REL, SLC39A6, PLD5, JAK2, CCDC162P, GPC6, ADCY2, SLCO1B1,
C1orf21, CCND2, UBASH3B, ITPR3, STX12, FBXL13, CC2D2A, ATXN7L1, ANKS1A, RELN, CCR2, GLT8D2, OCA2, PTPRG, TMC1, CDK12, TCTA, GREM1, SURF4, MTAP, NRAD1, RING1, TFR2, ABHD1, FRMD7,
CDH17, RPS6KA1, GUSBP11, C1orf141, OSBPL3, MTMR6, FKBP1A, MUCL3, SLC22A4, FBXL20, SLC17A8, SREBF2, NOTCH1, TFDP1, BAZ1B, BICD1, CYP4F8, LYRM4, PAX3, RHOA, CLPTM1L, HMCN1, FCHSD2, ALDH1A2, TBX3,
NICN1, HPCAL1, GLI3, MMP26, MANBA, IL26, ITGA4, BCAS3, TSPAN11, RYR3, ZFAND5, LOC100288181, SGF29, ERG, LOC729296, FAM167A, LMX1A, CD244, DDX39B, LY6D, YDJC, COMMD10, PSORS1C3, LY86-AS1, AMPH,
TBL2, TRPC4, GALP, GAS7, ADAD1, HSPA12A, GOT1, MTX1, GRK5, EFCAB14, NCAPH2, DAPK1, DRGX, PRB2, CCDC88B, SCTR, TRIM46, SULT1A1, PTPRM, EPO, MMP25, USP4, ATF1, PAK6, POSTN,
PTPRU, USP18, LTA, DOCK9, JAZF1-AS1, LBH, SLC35D1, TMEM117, FAM135B, STAT6, DELEC1, CACNA2D3, ADAMTS9, SOX6, SLC12A2, AHCYL2, AXDND1, TACC2, ACOT9, LRRC69, VPS26B, RNF175, MAMDC2, TRIM26, ITPK1,
NFKBIL1, BSPRY, LOC285484, SPNS1, BBX, TPH2, DCBLD1, CCDC102B, ITGA9, LOC646762, BSN-DT, HLA-DOB, ADH1A, THOC5, HNRNPK, CLYBL, ALG10B, TRPM3, GNG4, DNAI4, SNX29, CDC42SE2, IL1RAP, WDR27, CAMK2G,
RGS5, MCTP2, COL5A3, RNF149, GJA3, SYNJ2, SPARCL1, THSD7B, EFHC2, LDLRAD3, IL3, MYH16, CHD6, FOXP1, CALCR, CLASP2, EXOC1, ABLIM1, CARD8, ZC3H12D, MALRD1, SATB2, ARHGEF10L, ATP2C2, LINC00303,
LMF1, TMEM108, ATP6V1G2, VARS2, DOCK2, RAPGEF5, SLC51A, ABHD6, ECPAS, MACIR, MAPT, ATP6V1G2-DDX39B, ERICH5, AGBL1, MYO1D, TAB1, MSH5, TMEM47, MIER1, RAPGEF6, CCDC180, IQCB1, ACSL6, RUFY4, BCAR1,
ZKSCAN1, CLPB, SMTN, OSMR, LAMB1, ZDHHC23, AK9, KIAA0825, SLC44A5, ETNK2, SNTB1, SMARCAD1, DSG1, DNASE2B, COLEC12, COL5A1, CELSR1, GNAI2, PBX2, HLA-F, ARNT2, HSF2, ZFAND4, ZBTB16, F11,
DMD, CWH43, CAPZB, DCP1B, RNF43, CWF19L1, CAMK4, KLF5, CCDC169, LOC728637, DDX21, MYO15A, GTF2H1, SMAD6, TNFSF13B, RUNX3, HCN1, FAM234A, BPTF, ADAMTS17, SDR9C7, PDIA5, CTNNA2, CIBAR2, ZNF664-FAM101A,
FER1L5, XDH, TRAPPC9, CYRIB, KLHL32, PTPRJ, CPS1, FRMD3, CXCR2, TCERG1L, HS3ST3A1, PLEKHG1, TRAIP, HIKESHI, RIC1, DROSHA, FOS, KLRK1, ADH6, PREX2, VWC2L, CD163L1, TBC1D26, ERO1B, CCDC117,
CAMKV, ANTXRL, HCG27, RALGDS, FBXL2, IP6K1, MUC22, RHBDL3, SMTNL2, ATE1, TENM4, TSC22D2, BDNF-AS, AKAP13, CAPN5, ALDH1A3, SUGT1P3, DOCK4, NCF4, GUCY1A2, PRIM2, FADS1, FRMD5, FNIP1, SND1,
PCDH7, ZFPM2, TTC6, SUPT3H, IKZF2, CACNA1C, NEDD4L, MAP2, MDGA2, ARFGEF1, SHLD1, GALNT1, AIG1, SPMIP2, MAGI1, NUP205, STAM, KCNIP1, UBP1, NSMCE2, PYGL, ISM1, ABCA1, BATF, MCF2L2,
MCTP1, BRD2, GRIP1, NLRP5, WDFY3, MUC21, TDRD9, GJA8, SPAG16, MTHFR, EDAR, LAMA4, ZC3H13, UBASH3A, PSD3, ATP10B, MST1R, UGT1A1, SYNJ2BP, PRPF18, SLC1A3, WDFY4, FMN1, COL4A2, PCBD2,
HIRA, RADIL, MED20, ARC, PEX5L, LGALS13, ANKFN1, TPK1, NRXN3, PCDH9, ADAMTSL3, FREM2, ERBB4, PXDNL, ZNF385D, CYP2C8, BMPR1B, BTRC, RAP1GAP2, TAB2, MON1A, PC, ADD3, ANKRD12, ZNF532,
CDC42BPG, HID1, COL11A2, TLE4, SLC19A3, PRMT7, PPP1R10, MDC1, USP45, HDAC4, SMAD1, FDPS, PAX2, CLTCL1, LOC100506944, SLC60A1, SLX9, IMPG2, LHPP, ALPK3, GRIN2B, AOX2P, DEUP1, SDHAF3, PTPRD,
CADM1, NIPA1, RIMBP2, PCM1, ROR1, MFHAS1, CD9, SGMS1, FAM149A, RHOU, LOC100505498, ASH1L, STK35, SORCS3, SYNDIG1, LILRA4, DZIP1, CPA6, MTDH, RUNX2, SIM1, MGST2, BIN2, TDRD5, FBXO11,
GRM8, MLLT3, NR3C2, MEMO1, SOX5, COL23A1, LINC00540, ARMC8, TET2, CHSY3, RSU1, LIFR, ZEB1, ACVR1, FHAD1, SORCS2, POC1B, ACAD9, SEMA3F, CCDC42, SKIL, ATRNL1, CCDC91, LOC100505938, PODXL,
EMILIN2, SEZ6L, SRD5A3, EIF3E, HELZ2, C6orf89, ASS1, FBLN1, CLSTN2, TFEC, NGEF, LDB2, AVEN, CACNA1H, ADCY10, DNAJC13, DNAAF9, RIT2, GIGYF1, SCML4, DNTTIP1, TPD52L1, LOC100287329, CNMD, TBC1D22A,
VAMP3, NEB, ITPR1, MACROD1, LIMCH1, GBA3, DOP1A, PRR16, KIF13B, KIAA1549L, GALNTL5, FBXO39, MACF1, HNF4G, ACSBG1, FXYD5, SESTD1, STAB1, SCHIP1, PCDH15, AKNAD1, SERPINB11, HS3ST4, GARIN1B, LOC339862,
UMODL1, ABCC11, CHST3, FYCO1, MAPRE3, FXR1, ZNF697, HERC6, SLIT2, ABCC2, CAB39L, ILDR1, WFDC3, CDHR3, GFOD1, SLCO3A1, OTOA, CAPN13, EML6, HPSE2, SYNE3, TBC1D9, CDSN, ATP6V1E1, LOC728755,
LUZP2, MAD1L1, UBE2W, ASPA, IQCJ, LAMA2, MTCL1, MPP2, DPYSL5, TGFBR2, DMRT1, KCNH8, CNTN6, CACNB2, CALD1, ZKSCAN2, PEPD, FNBP1L, C2orf66, PGAP1, TPM4, AUTS2, CFAP144, BCL9, REV3L,
TMCC1, SMOC1, LPAR1, CCDC174, TMEM165, NKAIN3, LYN, ITGB2, CFAP61, SAMD3, FAM111B, PDZRN3, CPVL, MICOS10-NBL1, DAB1, DCAF4, FAM163A, CLIC5, NUP160, SPTBN1, LRP5L, KMO, MGAT5B, CSPP1, SLC8A1,
PADI3, PARD3B, CFAP299, SLIT1, CD38, FGF6, SGCD, UTRN, ENTREP2, PELP1, FCRL5, SNAP25, TTN, IRAK3, OSBPL1A, ABCC5, LINC00578, SGK1, SNCA, SEMA3E, SAXO5, TOX, SRGAP1, CLOCK, TRMT9B,
SEMA4B, MTR, PHACTR3, ZAN, TNFRSF11B, GCOM1, RAC2, UNC93B1, MTUS2, TBC1D1, APTX, TMEM213, EPHB1, SMU1, AGER, PLCXD2, PDE1A, TAGAP, ATP13A4, LMAN1, ZPR1, SSBP3, RMND5B, ROS1, BORCS8,
GLDC, PDCL2, IRF2, LY9, CHD2, TUFT1, MB21D2, KAT6B, DLEU7, OSBPL10, MAK16, VWA3B, APAF1, POGLUT2, SLC67A1, CCDC88C, IGSF21, IKBIP, CNTFR, MAB21L4, CTNND2, CORO2A, TSC1, PEX14, KDM4C,
TMTC1, KLHL29, CALCRL, ABCA8, ITGA5, PCNP, ZFYVE1, CLMP, OTX2-AS1, CLUL1, GNG2, SPATA6L, HIBADH, NDUFC2-KCTD14, ARHGAP19, SLC2A5, LPP, PKHD1L1, DSG3, LYZL2, TCF3, MYO3A, VSTM4, CBLB, RAB6B,
ONECUT1, MPP4, DRC3, ARHGAP12, IQSEC1, SAXO6, SLCO1B3, NAALADL2, CPM, ZNF311, CACHD1, ATG10, ULK4, CD36, BRINP3, KDSR, SULF2, GLI2, CAMTA1, EFNA5, MORC1, QPCT, TTBK1, CEP85, CFB,
HSD17B7, ZNF841, CES1P2, ELP2, NCKAP5, OPRD1, GALNT18, SLCO1B7, NBEA, CTSF, SYT9, IL4R, EIF4E3, GDPD4, SDCCAG8, CCDC85A, MYB, ACE, B3GAT1-DT, LMX1B, CSF2RB, MARCHF11, TSHR, LIPK, SRPK1,
UBAC2, NRDE2, ACSM1, DPYSL2, ELL, LINS1, RNF150, E2F3, SLC17A3, LRRC4C, ZBTB11, CRTAC1, DLGAP2, MIPEP, FERMT1, PDE8A, FLJ45872, TFRC, PPFIA2, TEK, AOX1, C15orf32, KCNK10, PLPPR5, PLPPR1,
ARHGAP18, SPTA1, SPOCK1, TGFBR1, NOS2, DSCAML1, NPSR1, COL25A1, CNTNAP5, GRM5, SCUBE3, ITGB6, HIP1, FGF14, LIN7C, PTPN13, MINDY3, GRIN3A, CSMD2, RAB12, PPP2R2B, ADAM17, ISX, ANXA11, MYO5B,
WDR46, IMMP2L, LANCL2, SIDT1, SLC1A2, MIR99AHG
